KMT2B (lysine methyltransferase 2B) (part 2 of 8)
Homo sapiens, GTRD 20.06

Method: at least one ChIP-seq meta-cluster of the factor in the promoter, -1000 to +100 bp from the transcription start site

Bound genes, continued:
ARPIN, MEAF6, PGP, PNPLA1, PIERCE1, CTF1, SCG5, THAP12P5, MTRF1L, RNA5SP158, GLYATL1, LINC02739, AC020656.1, LRFN5, ENSG00000278050, TRIP11, ENSG00000228330, ENSG00000279362, LANCL2, RPL31, CCDC163, PEAR1, ENSG00000267110, AIF1L, ENSG00000235010,
NCLN, ENSG00000239614, PLEKHG5, RMP24, LIPT1, FKBP1B, ICMT, APRT, GADD45B, FAM111A, AL450468.2, UBXN7, SLC8A3, KCNK10, NLRX1, FGF9, MIR130A, CXXC4-AS1, HCK, ENSG00000266441, GHRL, MIR3667HG, NFYB, BROX, ENSG00000274798,
STX16, AC011731.1, UQCC1, ENSG00000257052, TCP11, ENSG00000248651, DDX49, OR51R1P, PWP2, ZNF787, COPB2-DT, S1PR1, ENSG00000230515, EML1, MKLN1-AS, ST13, ACTR10, DPYS, ENSG00000278200, AC009720.1, PLBD1, VIP, ENSG00000271849, ENSG00000236869, SFI1,
HDLBP, TMEM263-DT, EXPH5, PNPLA8, ITPR2, LOC124900637, AK7, AC078802.1, ECH1, AC007405.3, ALKBH7, ABCD2, TSGA13, ZNF503-AS2, STX4, DIAPH3, PJA2, ACSL1, MATCAP2, REST, FHOD1, EMSY, DUSP19, SCFD1, RPS11,
SEPTIN7P2, TRMT2B, ENSG00000280357, ING2, ENSG00000271483, ENSG00000272663, VBP1, ENSG00000270332, NAALADL2, C1QL4, ENSG00000229291, C1orf50, SLC2A9-AS1, SMIM29-AS1, VPS35, ENSG00000274605, KCNC4, ENSG00000248101, SCML1, MIR378A, MT-TP, SLC2A4, SNHG19, ENSG00000233058, RBM15,
SPNS1, BAIAP2-DT, ENSG00000260565, LINC02831, AC026785.3, TFIP11-DT, ENSG00000257523, CASP9, FCHSD1, ACTR1A, NLGN2, ENSG00000217825, SOCS2-AS1, ERCC1, SLIT3, MKKS, RPS24, NOP53, LBR, ENSG00000144785, ZSWIM8, RAB5A, ENSG00000282950, AC008060.2, LTBR,
ENSG00000277427, PPP1R14C, SLC41A3, KDM2B, ENSG00000176933, AC084876.1, LOC105373418, RABAC1, TPP1, CBX2, ABCD3, MICA, ENSG00000259370, ELP3, LINC03065, GRK6, FHIP2A, RPL7, AL451007.2, AC010333.3, POLR1A, MCEMP1, PSG11, ENSG00000277967, HIST2H2BB,
AC009970.1, KLHL8, AC020978.4, TBC1D24, REEP4, ENSG00000226564, SLC9B2, ENSG00000216657, C1QL1, FFAR2, RGS7, RHOBTB2, FNDC1-AS1, MTLN, ZNF623, XYLT1, SPAG4, ATOX1, SCG3, BRPF3, KCNJ3, GFY, CEACAM19, TLN1, CD99L2,
EFHB, AC006511.4, CSRP3, MPZ, ACVR2B-AS1, LOC100420053, GPR161, AL512598.1, ENSG00000272896, ENSG00000264545, GNAL, PCNA, KIF23-AS1, SRI, KLF16, CDC16, MACF1, PKIG, HERC5, RIPK4, UTP3, AC073896.4, GPATCH4, AC103876.1, BRME1,
CYTIP, LINC02843, CCDC86, ENSG00000251003, MAP2K6, CDC42EP4, UBE2G1, ENSG00000258748, FAIM2, POLI, RPL23AP79, ENSG00000267145, SNHG33, R3HDM1, MIPEP, ENSG00000274721, CHAMP1, STAMBPL1, AC093484.2, PERP, LINC01843, SIGIRR, AL355490.2, LINC01133, TLX1NB,
MYL6B-AS1, PRR23E, AC147067.1, GGH, TNFRSF19, AC027644.3, HAND1, CD63-AS1, AC010737.1, AARD, HTRA3, LINC03014, ENSG00000224897, UBE2D2, TBCK, ZBTB7A, KIF16B, LINC01339, SNED1, DSCR4, KRT17, WDR31, PCOLCE, EIF3F, TRIM63,
MTCYBP18, MIR5681A, BBOX1, HSPD1, RRAGD, BMS1P4, NUMBL, CD8A, MAPK6, ENSG00000277527, C1orf54, SERPINA10, PRR5-ARHGAP8, HAPLN4, NUDCD3, ZNF711, ASCC3, KBTBD11-AS1, F11R, ENSG00000233264, ENSG00000229473, RNU6-762P, CCDC112, EXOSC10, ELOVL6,
GEM, RAD51AP2, MYBPHL, STAU1, ORC3, ZNF644, PLSCR4, PLEKHG3, SHISA5, P4HTM, KLHDC2, FBXO46, AP000786.1, OBSCN-AS1, PCSK2, ATP1B2, LOC100421087, ENSG00000172014, VPS35L, GFOD2, ZNF615, ENSG00000283563, SH2D6, NPHP3, HSD17B4,
PXYLP1, OR7E155P, KIF2A, AC023389.1, LRRC27, VGF, SYT10, CCNQ, EIF2B5, PSMG4, CCDC170, CD81, CCL26, ADD3, AJ009632.2, TP53TG1, ENSG00000250727, LOC105375903, WWP1-AS1, FHAD1-AS1, CDC27, CCDC174, ENSG00000279430, MED12, NSMCE1-DT,
RECK, ENSG00000227585, NSFL1C, RCE1, VWDE, ENSG00000273654, ZFPM2, SLC36A3, ENSG00000234206, PRR29-AS1, WDFY2, IMP3, ACAD9, TMPPE, PPP1R13B, MTND5P28, CPNE2, HSD17B8, VHL, SNORD38A, LINC02245, KCNJ10, EVA1A, NSMAF, ANKRD52,
PCCB, FAM220A, FHOD3, AC104129.1, AC092720.1, TNFRSF18, CDKL5, PCDHGB4, TAF13, ENSG00000256799, ENSG00000258186, NT5DC1, NECTIN1-AS1, AC023300.1, VASP, ENSG00000267751, ENSG00000280734, MRPL54, NDUFB4P2, HELZ2, COX20, JAG1, ANTXRL, ZNF564, SOD2,
LIF, MYLK3, RSPH14, ENSG00000173366, CFAP126, RPS15AP12, JPH4, ENSG00000237892, MRPL47, HMGA2-AS1, VEPH1, DUBR, ZNF559, ITGA3, CIAPIN1, RDM1, JMJD8, HECA, ENSG00000233806, EIF4B, AC010163.1, ADI1, SPATA2, BRSK2, PRIMA1,
IGKV1-27, LINC01739, NOTCH3, LOC100652758, GARNL3, ERN1, OR8A2P, ENSG00000228065, ST3GAL6, SLC7A8, ATG13, DYNC2H1, ENSG00000243491, NSUN5, MAGI2-AS3, NRXN2, MRM1, LOC101928965, CCDC187, KLHL28, ZNF670-ZNF695, POLR2F, CDKL2, ENSG00000224157, ARHGAP31-AS1,
TMEM134, MAN1C1, GPR132, CBR3-AS1, LGALS9, ESRP2, C9orf43, MIR6737, FAM219B, ENSG00000181741, LOC124909425, R3HDM2-DT, INPP5A, LINC00523, CUL9, ANGPTL4, AC023403.1, HOXB-AS1, MIR4258, C2orf72, ZBTB1, KDM3B, RNU6-369P, E2F8, RUFY2,
AC022784.3, SLC6A11, TSSK3, MDC1, ENSG00000277542, SGPP2, ARL17A, RNU6-1264P, WSCD2, SLC26A6, KLHL6, ADNP-AS1, ENSG00000261215, PDE7A, ENSG00000226756, AL136376.1, IGF1, GMPPA, LZTS3, NARS1, PCOTH, ABCF3, PGLS-DT, HTATIP2, CUX1,
ENSG00000156273, CDK15, ENSG00000216621, ITSN2, CIMIP5, ENSG00000274562, GMPR, AP2B1, CTSK, MAP1A, MIR3161, TMEM192, IRX4, ERG28, ENSG00000259709, PAK5, DDX11L10, RPL22L1, ENSG00000201581, ANXA2R, DLGAP4-AS1, PRNP, NEUROG1, HSH2D, ENSG00000257763,
ENSG00000226570, PLEKHA8, AL592494.2, PLA2G2C, TASOR2, MAB21L3, ENSG00000279320, ALKAL1, PDCD5, ENSG00000277188, ENSG00000262703, NKX3-1, FAM89A, MFSD11, SLC35B2, KRR1, SCAND3-AS1, MTND2P7, BZW2, SACK1D, SUPT20H, ENSG00000237854, GSTP1, TAF1A-AS1, RNA5S17,
SMIM45, ENSG00000271784, ENSG00000228801, MLNR, TMEM51, ENSG00000247381, USP42, BLOC1S3, NEFL, AP001180.2, OSBP, TNFSF9, SLC71A1, FANCI, LRRIQ1, INPP4A, AC008443.4, ENSG00000267082, ENSG00000232885, OSBPL7, H4C16, SQLE-DT, RNA5SP155, ZNF22-AS1, MYO5C,
ENSG00000279461, C1RL-AS1, ZNF227, AATBC, EPB41L1, EEA1, FBXO42, ZNF426-DT, AC099552.3, SLC11A1, NDUFS5, NEURL1, AC073389.1, ENSG00000253924, FIGNL1, SBF2-AS1, DGCR8, FAM167B, LCE2A, FRK, PHACTR1, TC2N, IDH3A, PREX2, STAG3L5P,
CTSG, TBP, E2F3, ATP1A3, RPL21P2, HCN2, EEF1A1P36, IQCK, PSMD9, REEP3, AL353699.1, AC127002.2, SYDE1, GEMIN4, ENTREP3, LEPROTL1, HEATR5A, TMEM86A, THBS4, PRKCSH, CCDC43, WDFY4, AC087276.2, HPS1, CLTCL1,
TET2, ARID2, LOC105370947, ENSG00000236847, CIMIP4, ARL6IP4, MFSD1, TRBV30, ENSG00000229204, CHST8, LHX3, IL15RA, TST, KLF7, ZFP28-DT, TCEA3, GOLGA4-AS1, RNF5, LOH12CR2, MYH14, ENSG00000274212, ENSG00000254483, VIPAS39, FGF21, SH2D1B,
DEPDC1-AS1, ARMC7, VCAM1, ZNF134, RGS3, PURA, TRIM58, ENSG00000219951, SMC6, TMEM168, ZFYVE9, ENSG00000230138, AL353622.2, SF3B2, SLC39A13-AS1, DUSP6, RNU6-8, ABCC8, PBX1, MIR4525, HES4, HSPBP1, UNC79, DNAJA2, AC087623.3,
PRR7, RNF113A, CRKL, HCG9, RPL26L1, CHPT1, RASA1, KMT2E, XRCC5, SLC2A6, IL11, CMYA5, ZNF593, AC068189.1, AL359636.2, SIK3, SNORD2, DAZAP1, AP1B1, AL592071.1, ENSG00000254240, GJB2, SNRPG, SIRPA, LINC01143,
MADD, ZSCAN10, DLX2-DT, MIR3934, LYPD3, XKR9, GNAS-AS1, MTCP1, MRPL37, RPL27A, U2SURP, ENSG00000260874, METTL3, B9D2, LINC00052, AL034548.1, ENSG00000232983, MIR378D2HG, MIR4665, KCNK5, AC087239.1, RNF220, FN3K, TBC1D26, LRPPRC,
GPD1, TXN, DDX25, MTMR9, SIAH2, PEBP1, RNF32-DT, ENSG00000228007, PRKD3-DT, CLSTN1, SNX33, JPX, NUCB2, AL031432.3, DNAAF19, MT-TI, OTUD7A, GLDC, CCDC63, COL4A1, IGFL4, ENSG00000259315, ENSG00000236153, ENSG00000237517, LINC01280,
GORAB-AS1, PIK3R3, MPP3, ENSG00000235354, AL078581.4, C6orf52, PARD3B, AL355001.2, ADSS1, C1QTNF1-AS1, TOPORS, ACAD8, CYSTM1, RFK, ICAM3, EPB41, PHYHIP, GP1BB, KIAA1328, MIR3181, TMEM8B, TMEM208, LINC02282, ZNF878, SPIN2B,
SUSD6, IFNG-AS1, PCF11, WRAP73, FBXL13, USP24, SNX2P1, NDUFAF3, ENSG00000258148, RBMX2, ENTPD4, ENPP3, WDR46, C16orf95, FAM53B-AS1, SNORD12C, AC026979.1, AL513412.1, SNHG17, ENSG00000253445, MNMIP1, DYNLL2, HEY1, DNM1L, CFAP251,
PIK3R5, AC020905.1, CC2D1B, NLRP11, B4GALT5, CFAP210, KHDRBS3, ADRA1B, ACAT1, EPHB6, ENSG00000243280, ENSG00000228225, TRIM32, ENPP7P8, EPHA2, ENSG00000264589, NUDT16L1, TAF4, OSGEPL1-AS1, ENSG00000235084, RARG, ZBTB26, THRAP3P1, ENSG00000203706, NECAP2,
ENSG00000242292, HECW2, ENSG00000268163, MIR4521, MPHOSPH10, HEXIM2-AS2, AL592435.2, CAMK2B, INSR, PDCD2, ENSG00000249240, ZNF773, GDI2, CDYL, PKLR, AC073283.2, ATP6AP1, ZNF585A, OR7E10P, ENSG00000226394, C18orf32, ENSG00000236591, AL096701.3, NOP2, IFIT5,
PLPPR1, COX6B1, ENSG00000234494, CBR1, ENSG00000280104, ENSG00000226856, RFC2, ENSG00000242990, CRIPTO, RNVU1-14, ENSG00000277444, RUBCNL, ENSG00000230271, UBA1, BPNT1, DDIAS, RUVBL1-AS1, CCDC152, IFIT1, ENSG00000223595, MTTP, ENSG00000248996, RFPL2, SCARNA18B, EXOSC7,
SNRNP35, CHRM4, EPHA1, AC092468.1, ART2BP, LOC101929698, ENSG00000217801, ENSG00000256725, ENSG00000270562, AC091096.1, APBB1, CAMK2G, AC096536.2, SMURF2, TCF20, AP006287.2, ANKH, FAM53B, BCL2L2, SIRT2, CNNM2, CAPRIN2, ENSG00000188280, CHST10, SNORA9,
AC087190.2, RTCB, ENSG00000272525, CHST6, SH2B1, PINK1, CAND2, AL049612.1, ZDHHC14, DLG4, AC007601.2, LOC124907890, MRPS10, AC068831.6, ENSG00000214826, ZNF35, PARP14, SLC35A1, ABLIM2, MTR, ATP1A1-AS1, IPCEF1, LINC02324, LINC01411, CCDC157,
HNRNPF, LRGUK, NAA20, MPPE1P2, PHLDB1, BST1, KIF1A, ENSG00000247317, SWI5, SLC25A32, ZNF37A, ENSG00000257221, TMOD1, FAAP20, TROAP, AC012150.1, DGKZ, ENSG00000251151, MARCHF10, LY6G5C, TNFSF15, SYNGAP1, AP001160.2, LRRC34, ATAD5,
TMEM64, ENSG00000248222, CCDC25, PELO-AS1, CDHR4, PROX1-AS1, ENSG00000263917, LINC02897, AAGAB, B4GALT1, FMC1, FAM174A, DNER, OLFML3, PSMA3-AS1, RNFT1, FPR2, AC104472.1, SYT9-AS1, ALDH1L2, RASSF3, AKR1B1, LINC01260, TOX4, LOC105372424,
GAB2, POFUT4, ENSG00000251317, ENSG00000254692, AC015712.1, ENSG00000233275, AP5Z1, POPDC1, H2AC12, HDAC4, TULP4, CDK6, MLLT10, AC005779.2, SLFN5, DHRS4, LINC02166, GIGYF2, CACTIN, ENSG00000228293, INPP5F, ARPC2, ZNF516, POLR2B, MIR5698,
FRS2, DNAH3, AL031668.1, RAB11FIP1, CCDC162P, ZNF267, ENSG00000275414, ZNF133, CRLS1, CCDC61, CST4, ZSCAN22, UBR7, LOC100128770, MIR125B2, ENSG00000223734, AC239799.1, AC119396.1, SLC9A6, CCRL2, HPCA, ENSG00000280167, PTOV1, BEND5, DOCK11,
SNX27, FAM169BP, RBP4, RBBP4, GPC3, ENSG00000273512, RABGAP1, ENSG00000279796, CERKL, ENSG00000224680, SMURF1, ENSG00000244086, SEZ6L, TMEM72-AS1, SPMIP4, PAQR6, AL138760.1, CAPS2, ASB9, ENSG00000233246, AMANZI, CAMTA2, UQCRH, TMSB15B, ENSG00000282834,
EPB41L4A-DT, CAMKK1, CCAR2, CEP78, MIR583, LINC02983, GCH1, AC135178.4, F13A1, KRT10, PTPRN, AC090360.1, RNA5SP442, UBN1, CELF5, TOP3B, PPIA, ENSG00000267800, ENSG00000171570, ZNF511, GAN, MRPL1, ENSG00000273433, NHLRC1, BBS1,
ANKFN1, LINC01483, PRMT5, CEP135, RNF24, IGFLR1, TAF8, IFI6, AC016745.2, RPS21P5, COA5, APLNR, RPL31P23, SNORD114-12, SNORA37, MTREX, MRPL38, FPGS, ENSG00000259434, CEP192, FASN, ICAM5, KDM4C, HIPK3, FAM222B,
ZNF581, ENSG00000235888, CSTF3, AL022313.2, AL672277.1, AC025048.1, CHP1, RPL39P28, SLC36A1, TSPAN3, ALDH7A1, SNX10, PARD6G-AS1, AC116351.2, ENSG00000257405, RBMS3, LOC93429, RGL2, DENND2D, AMD1, RAB7B, CPE, SCO1, ANAPC11, SANBR,
FBXO45, INHBA, TAF2, PIK3CG, ADRM1, NATD1, SMPD1, KIF18B, AC062004.1, ENSG00000235501, ENSG00000257718, LOC105374042, WDR81, SNRNP27, PIMREG, RNU6-472P, ENSG00000233797, EDEM1, C7orf57, TUB, PGS1, ERBIN, CYRIB, SCN3A, GASK1B,
SCAI, KMT2B, COQ2, ENSG00000229792, ENSG00000259316, TTF1, BCAS2, AC009145.3, AC108058.1, DNAJC24, OVCA2, CHURC1, MIR3622B, VSIG10, THNSL1, EDEM2, PFKL, ENSG00000255921, GYPC, CHMP2B, SRFBP1, SMIM18, PCGF2, RAB10, RPS17,
RTN4, CD27-AS1, COPG2, LOC124904542, ZNF77, MS4A6A, ZAR1L, FLT3LG, PTPN6, AC008440.3, MTERF1, CIITA, TMEM147, RNA5SP44, STAT5A, PLA2G4C, RPL39L, ZNF835, SYT3, KRT18P27, LRRC49, ENSG00000261348, IER5L, AC099811.5, AC005383.1,
NAMPT, PCSK4, MIR3664, ENSG00000249519, ENSG00000268107, POP1, ENSG00000225898, EHD4-AS1, ZNF804A, C8orf88, LOC100418965, RBM23, TPD52L1, SNRNP40, HLA-DQB1-AS1, LOC100420532, SPG21, AC140725.1, TP53TG3GP, ADAT2, ENSG00000257379, EIF2B4, ZDHHC23, ORC1, ENSG00000275908,
RIN2, SSH1, PTGER1, FCGR2A, MRPL51, SEL1L3, FSIP2, GHET1, GNE, EIF3M, AC024575.1, ACSL6-AS1, ENSG00000279663, AC104457.2, GAREM1, PAX3, TRAPPC14, IRF8, ADPRHL1, SNRPN, TRIM26, EOGT, HAUS4, HAGH, AC103702.1,
IL34, TBX18, LLPH, C17orf114, AAMDC, LAIR2, LARP4B, SLC22A31, IFT70A, ENSG00000266950, ADARB1, RP1L1, AC106739.1, SRD5A1, ENSG00000229228, MACROH2A1, PIH1D1, LOC101929270, AC015726.2, PPIH, ANKRD42, CPA3, FGF11, MRE11, AC009831.1,
BBC3, ENSG00000237436, AL023881.1, ENSG00000197182, INPP1, EFNA4, IGF2BP1, PSMD8, ENSG00000249540, MPI, MEIOB, AL139230.1, ENSG00000203363, ZNF230, ENSG00000257830, XPO1, FENDRR, C9orf163, YIPF7, PSMB4, PIP5KL1, HYLS1, MTMR10, CLMN, ACP5,
TNFAIP8, TLE6, MFNG, WNK3, OTUD6B-AS1, ENSG00000278077, AC025442.1, CEP68, RNF152, LAGE3, PDCD6IPP2, ENSG00000232022, CDH5, ZNF444, AC120498.9, GLI4, AL117332.1, GTF2IRD1, RBX1, IQCF3, MIR1208, LAS1L, LINC00926, RWDD1, LAMA5-AS1,
CALCOCO1, FBXO22, IVD, ACO1, AADAT, NR1H3, ENSG00000271013, RAB9A, RNASEK, CCL5, SIPA1L3, PAPOLG, AC007881.3, ENSG00000261190, TMEM38A, CLDND1, PLPPR2, AQP4, MZB1, THBS3, AC009560.1, LOC105373888, NDUFAF2, SMAD7, ENSG00000258689,
LOC102724434, RANGAP1, AC092944.1, RBMS1, CCL20, TERC, MPHOSPH6, TRIM22, LINC02249, LINC01273, H4C1, PPAN, TRMT1, ENSG00000253894, ELMOD3, CADM3, POFUT3, ZFX-AS1, ANKHD1-DT, ENSG00000240524, SLC9A4, SOX2-OT, GFI1, ENSG00000258091, AC092279.1,
STRAP, LINC00028, RRP36, CDR2, FRG1-DT, COX4I1, DCK, ENSG00000237922, RYR1, FAM216B, ENSG00000279114, HLA-DPB1, ENSG00000236352, RBM14, HYCC1, RSRC2, AL627230.4, MUC12-AS1, AC105020.6, SYN2, GRHL1, AC004817.3, AC018362.2, C3orf62, IGFBP2,
RASGRF1, FBXL17, SGMS1, FAM117A, ZNF256, DHFR2, SULF2, MIR210, TP53, ENSG00000257954, MIR4754, BMP4, GRK4, SLC31A2, YIPF5, HBS1L, ZACN, CEP120, PGGHG, AL451137.2, FIGN, AMN1-AS1, PIGS, ENSG00000262031, DACH1,
ANGPTL1, ENSG00000274154, ANKDD1A, ENSG00000258352, CLCC1, TTC27, ENSG00000224032, AC024475.1, VPS29, PPP1R1B, CCT6B, THAP11, PSD3, IFRD2, NRAV, CYB5D1, TRAF3IP3, KIN, MIR7845, ENSG00000235408, LOC105370906, DIO3OS, HOXB6, MAEA, MRPL44,
ENSG00000267265, SNRNP25, AC012507.3, TSPYL1, PMVK, ENSG00000280211, PSMA4, UBQLN1, ENSG00000280422, NMNAT2, LINC02482, WNT5A-AS1, SMC1B, RGS4, PRKAG1, ADA, ASPSCR1, GTF2E2, SNHG31, ZCCHC4, ENSG00000262099, EVA1C, ENSG00000280139, RFC3, SLC30A1,
ZNF562, TMEM271, SDC2, CASTOR1, CKAP2-DT, MCM4, CAPN10-DT, AC016746.1, GLB1L2, PROCR, SYMPK, PURG, MIR6499, ENSG00000250770, TCEAL1, PTP4A1P5, AP003306.1, ADARB2, LRRC41, AC079336.1, MIR744, AC015802.4, AF129075.2, ENSG00000270759, PTCRA,
CA15P1, MIOS, RPL7P29, ENSG00000180385, CPZ, AC111149.2, EDA2R, SCARF1, AL590666.3, ENSG00000254854, AL359710.1, RHNO1, RB1CC1, FGA, ENSG00000228485, RBM12B-DT, PNKP, TEAD2, LOC124902333, LOC105371734, ENSG00000279306, KCNK13, ENSG00000242111, PARPBP, CPSF3,
ENSG00000272476, ADGRG1, SPCS3-AS1, H4C5, DBIL5P, SLC9A7P1, ENSG00000228350, SPINK13, SLC1A2, NOP16, LOC124900824, PLXNC1, ENSG00000228420, ENSG00000176124, NRG1, ENSG00000258754, USP37, PDIA5, FKBP4, SLC44A4, CMTM8, NDUFV1-DT, TOP1, SH3BP5, LINC00670,
FKBP14, MIGA1, RBL2, RIT1, AC135782.2, ATP5F1CP1, PPP4R3B, MIR4698, TTYH2, LAPTM4B, NDEL1, COCH, SYK, ENSG00000255270, FAM222A, ARHGAP30, LRP5L, KRT16P6, VDAC2, CA1, ABCC6, DGCR2, AC116036.2, BNIP2, SCAANT1,
WAS, TGFB2, NME1-NME2, ENSG00000232065, PAPOLA, SETDB2, ENSG00000272446, RBBP7, ENSG00000247570, FAM8A1, LOC100506274, MT2A, EMC1, MIR3678, CDT1, ENSG00000267532, CAGE1, IDH3B, DLX3, ATP6V1B1-AS1, CALCRL, CDC25A, STKLD1, SIX1, COX7A2L,
MTCO3P12, SHH, HOXA5, ENSG00000277715, DEPP1, TLCD5, ENSG00000264300, TMEM150A, RNU1-8P, KLF14, ENSG00000279035, ENSG00000262660, FANCE, AL592295.4, SNORD35A, CYB561A3, CEP126, LMO3, OAS1, P3H4, CLCN2, RNU1-141P, CRAT, MED11, RASA3,
TPGS1, KLHL30, DLG2, ENSG00000253549, TACC2, NLRP10, FANK1-AS1, AC138512.1, MAN2C1, ENSG00000235734, APLP2, PHF10, TMEM232, ENSG00000112541, ATP2B4, ENSG00000258591, AKAP12, TIMM17A, GPR27, FAM124A, PMP22, ZNF561, MIR802, PANK1, CIAO2A,
KBTBD4, ENSG00000258325, AL139412.1, CMTM4, DSP-AS1, B3GAT3, MTND3P21, CXXC1, ZNF16, ENSG00000142539, CBX3, FOSB, BAZ2B, C11orf98P3, NACC1, SLC16A4, QSOX2, KRTAP9-2, KRT7, ENSG00000232788, AL133243.2, RAPGEF6, MIR1301, LILRA2, CLDN14,
ANO8, LOC101929494, ZNF670, PCM1, ADD3-AS1, CLPTM1, MIR6739, AC010883.1, AC100793.2, ZBTB33, TMEM106B, AFAP1L1, SNHG4, CMKLR2, CAMK2D, CNIH3-AS2, ARSG, RNU6-992P, LOC388282, TRHDE, ENSG00000272104, YPEL3-DT, ENSG00000282527, ENSG00000247324, MIR212,
AC254629.1, RF02164, UCHL1-DT, MHENCR, GPR137, KCNK6, TRIM6-TRIM34, LINC02026, ZNF574, OSBP2, RN7SL615P, CERK, LINC02352, XYLT2, NRN1L, ATP6V0D2, SCN11A, BCHE, UVSSA, SMARCAL1, IGF2BP3, RPS10, SLCO5A1-AS1, AP2S1, CCNP,
RPL35A, ZNF785, CMTM6, AVL9, DEPDC1, AC073050.1, FCRL4, WNT10A, LPAR1, TM4SF5, UQCRBP2, AL121845.4, CETN3, GRIFIN, LINC02458, KRAS, ENSG00000230216, OSGEP, SPAG16, COA6, UBASH3A, LINC03084, ECI1, ENSG00000261522, ERMP1,
MIR3657, MED23, RBMX, DDC-AS1, LNX2, ZNF674-AS1, LOC105377261, SLC22A16, ENSG00000250349, MASTL, ZNF232, IGFBP4, PGAM2, ENSG00000220804, AC092422.1, TCTN2, LINC00668, TRIM16, CCN5, LSM8, MIR3665, PTCHD4, AL356488.2, ELOA-AS1, GAS2,
ENSG00000225850, ENSG00000246889, LRRC52, ENSG00000280032, ENSG00000253695, TRIM37, SEC13, TTC32, PRRT4, BRIP1, BEX4, ALPL, ENSG00000279631, POLR2J3-UPK3BL2, AC103925.1, RMP64, ENSG00000278256, ENSG00000230834, EIF4E2, ATG9B, ENSG00000261326, ENSG00000203497, ENSG00000254536, FAM13B, ENSG00000223509,
AC093523.1, DPYSL5, OBP2A, AC083843.2, CCDC39-AS1, ASTILCS, ENSG00000268790, ENSG00000249740, MAMSTR, SUZ12, CSPP1, LINC02328, DRG2, LOC105373346, ERBB4, RNU1-38P, POU6F1, MALAT1, ROBO1, EGLN1, LSM1, LINC01303, FRA10AC1, ENSG00000227068, ZNF18,
KEL, POLR3A, GABRA1, ZNF778, ENSG00000234076, CWF19L1, HHIP, ENSG00000227482, SKIDA1, ERCC6L2, ENSG00000234863, RORC, KIAA1586, TMEM248, ME1, ENSG00000253172, BCOR, LOC101928389, MBIP, GPR107, ENSG00000262670, TLR3, ENSG00000272921, IL11RA, RPL21P7,
NRARP, PRANCR, ATP6V0E2-AS1, ZNF223, SPCS2, CDKN1B, ZNF473-AS1, ZFP62, LOC105371899, AC010976.1, SEMA4C, ZSCAN26, LOC124904634, ADAM23, RPS4XP16, ARID1A, LOC124904795, MTIF2, TFB2M, ADTRP, ZBTB8B, CD300LF, EFCAB5, OSTM1, LNP1,
AL049539.1, DVL3, ARHGEF40, DDX1, APCDD1, SBF1, CIP2A, ZNF704, SOX13, CDH24, KDELR1, LACTB, UNC80, SIK2, SCGN, HAP1, AC114803.1, TNK1, ENSG00000259738, PLXNB3, COX6CP5, ZHX1-C8orf76, CRY1, GAS5, ENSG00000236156,
AL512274.1, GUSBP2, SHMT2, ID2, LOC102723413, H2AC14, FBLL1, TTC8, ESRRA, PCNT, LINC00486, ENSG00000251018, LINC02954, ENSG00000269352, TJAP1, ECHDC2, ENSG00000236816, ZNF532, HNMT, DIPK1A, ABCA4, ENSG00000254915, ENSG00000227934, GTF2IP4, TRAM2-AS1,
EIF4G3, ENSG00000243193, ENSG00000253618, RPS17P7, RNU6-554P, MROH8, LOC105377203, AC092675.1, H2AC25, NYAP1, SORL1-AS1, PSMD3, AC022395.1, F5, CHMP2A, ENSG00000247699, KIAA1614, DAGLA, VCF2, GPX5, PSG8-AS1, ZNF230-DT, ERAL1, TRAP1, HMX2,
MIRLET7A2, LZTR1, TAFA2, STX2, ZNF718, ENSG00000260005, HPX, RNU6-433P, C1QTNF6, PABIR3, RPL23AP8, ZNF286B, CCDC150, SIN3B, ESRP1, BGLAP, RNY1, ENSG00000282836, ZRSR2, PSMB9, LCN15, SELENOP, TFDP1, REM2, DOK4,
RTN3, AL645941.1, ENSG00000281769, SCD5, ENPP2, PPIF, LINC02615, UBXN8, AC008641.1, MYOM3, ENSG00000232445, GGCT, ZNF8, KCNQ5, ZNF860, MTMR7, ARHGEF17, PGC, HIST1H3B, AC002456.1, RNU6-323P, KLHL41, ARSA, IRF7, HLA-DOA,
NF2, RHOT2, GRPEL2, PKMP3, SASH1, LINC01919, NKIRAS1, JAM2, MIR153-2, MIR6130, IGLV3-25, MIR4457, SDF2L1, TCIRG1, DTNB, EMG1, NMU, NDUFAF4, RETSAT, BUD13, RIBC1, DRC3, IL2RB, CPSF1, YWHAQ,
RMI2, ENSG00000277922, PRKCG, SLC25A1, LOC105375070, FAM171A2, SAP18, NT5C3B, ENSG00000267278, ZNF276-AS1, ACTN1-DT, RPL41, THOC6, ZNF182, EMD, AC021594.2, AC025437.5, FER1L4, ENSG00000176183, STT3A, AC010632.1, TREM1, ENSG00000278382, ENSG00000233672, LCE5A,
LRRC15, NUCKS1, RNU4ATAC, RNF114, PLAAT3, LOC124902178, UBTD2, ZNF181, ENSG00000256661, MEPCE, BICRAL, ENSG00000205794, ATP6V0D1, ENSG00000271538, EPB41L4B, DMTN, NRGN, FLOT1, NDFIP1, LOC124907725, PARP3, AC017100.1, TOM1L1, USP40, NAGLU,
AC040904.1, FGF8, MRPS21, ENSG00000250984, POLE3, MSH5, ENSG00000254973, MED22, LDB3, SLC71A3P, SLC10A7, ENSG00000253124, MFF-DT, RNU1-134P, CHD6, KRTAP2-3, AC138393.3, METTL25, PRRG4, AC125613.1, AF131215.2, TGFBR2, AC090617.1, AL161756.1, LOC112268136,
HAUS2, SNORD93, RPL36A-HNRNPH2, HES2, ENSG00000229970, ZNF485, CETN3-AS1, PSAPL1, ENSG00000272894, PRO1804, STX11, IGHV7-81, CITED4, PCNX4-DT, PLXNA2, F2RL1, PTPN5, ENSG00000256966, ENSG00000224078, USE1, SOCS2, AC013451.2, POLR3K, SLC39A2, TRIM4,
PARP2, FAAP100, METAP2, AL358472.4, IFFO2, TRAJ37, CDHR2, FCRL5, ZNF706, P2RX5-TAX1BP3, CCNB2, S100A13, ATP6V1A, BRSK1, CD46P1, MYO18A, RB1, RNA5SP273, LOC124902923, CDK16, CLYBL, TBC1D32, ARAP2-AS1, FCHO2, TMEM116,
GPR21, WDR35, DRC7, SLC46A1, ENSG00000260093, SH3RF2, TRIM49D1, SAXO5, LOC100131496, DNASE1L2, IMPA1, CDC6, ENSG00000266933, PEX16, PTRHD1, GLB1L, MRFAP1, ZNG1E, SCFD2, BARHL1, LPIN1, ENSG00000251535, TIPE1, MSC, KLRG2,
SIPA1L1, ENSG00000230400, PRAC2, NDUFA6, NTNG2, CHST4, ENSG00000246334, EPM2A, ESPN, ENSG00000236750, STRADA, MIR4435-2HG, FYTTD1, PPP4R3B-DT, TM4SF1, AQP4-AS1, MMP9, NUSAP1, ZFHX2, RASSF5, CLOCK, LINC02722, EVI5L, GRB2, MCM8,
INMT, HPS6, ASRGL1, IGFBP7, SFN, ENSG00000280717, DKKL1, RNU6-313P, NSDHL, GLIPR2, DRC5, ENSG00000275948, ENSG00000278922, DEMA1, EGOT, ARL6IP1, CFAP65, NDUFS8, SYT7, FCHO1, H2AZ1, ABL1, LARP6, TCF15, GMNC,
OASL, ENSG00000170919, GID8, PLS3-AS1, SHLD2P1, LOC100421160, WRNIP1, SLC15A2, CLDN14-AS1, GRIN1, VWA5B1, AC008667.1, YAP1, ENSG00000259775, ENSG00000257341, BOLA3, CENPH, MMS19, DEDD, LINC00642, TNPO3, P4HA1, EOLA1-DT, OR5AU1, PYHIN1,
FTCDNL1, SNORD114-28, TMIGD3, AC010632.2, NGDN, ENSG00000225448, HYPK, EFCAB14, LOC101928188, TPRG1L, AC010487.3, NRSN2, RNF40, CKMT2, RAB6B, ABHD14B, ENSG00000215838, PKD2, DNAJC27-AS1, IGLV3-32, CD226, JAZF1, ITGA2, SLC39A8, RNU1-1,
PRKCQ-AS1, AL590714.1, MTND6P4, ENSG00000251309, ZNF304, GPRIN2, ENSG00000255951, LINC02733, ENSG00000004866, GRB10, MBD4, STX12, ARHGEF37, AGBL4, ATP10D, DERL1, MRPL14, CYP27B1, STC1, AC019131.1, ENSG00000278587, SMARCE1, ZNF880, NR2E3, TGOLN2,
IL10RB, TMEM170B, ZSWIM9, ENSG00000250519, ZNF287, TATDN2, CROCCP3, WRAP53, ENSG00000229097, ENSG00000248235, RNF19B, NIFKP8, DGCR5-1, UGT2B11-AS1, ENSG00000258128, SLC66A1LP, PPP1R1A, ENSG00000255045, VPS26B, GPAT3, ENSG00000182621, IGHMBP2, MIR4520-2, FXR1, ATP2A2,
SULT4A1, ZNF282, RPL31P5, FEM1C, ZNF222, ENSG00000105889, PON3, CPNE5, RPL23AP7, RAP2A, SERPINB7, ADAMTS1, SAMD12, PPP2R3A, RPPH1, RSAD1, AC121338.1, RPL10A, LINC02550, ENSG00000169093, UBE2E3, APCDD1L, ENSG00000267404, LIN52, SNRNP70,
SNORD26, FBXO4, IFI27, MBD2, VAMP1, PTGES2, AKR1D1, PRRC2B, AP001267.1, ENSG00000260338, AC019349.1, ENSG00000259467, LOC645967, ENSG00000273049, MRRF, SCAND1, RPS4XP18, GYS1, AC105105.1, CLMP, ATF4, PMEL, ABTB2, SERPINA5, CTSC,
HOXB5, MYL6B, CLNS1A, FASTKD3, ZNF730, LINC03041, HOXD11, INTS6L, MYO1F, LTA4H, MCRS1, CCR2, APBA2, EBF1, PEG10, ENSG00000258658, ALG9, LINC01625, CPB1, RN7SKP9, FAH, GPHRB, LOC124900256, ENSG00000246982, SMCHD1,
ENSG00000158169, FAM110B, ENSG00000235035, ATF6B, SRD5A3-AS1, ENSG00000280124, CST1, MGAT4EP, GPN2, ATXN7, TULP3, TMBIM6, SMG6, ST18, ENSG00000260806, RNF168, CUEDC1, ULK1, RPL39, TCERG1, RNU6-249P, CLIC1, NSD2, FHL2, ENSG00000280233,
WDR70, LOXL1, AC004771.3, AC097713.1, FAM133B, INTU, AL354824.1, AL391834.1, MRPS9-AS1, AC007493.2, TMEM139, MTG1, TFRC, ENSG00000279427, AEN, MST1, RAVER1, WASHC2FP, TNFRSF10B-AS1, AL583804.1, ENSG00000278419, LAMTOR5-AS1, ENSG00000272639, HEATR3, AC233992.3,
SH3BP5L, RNF111, PABPN1, MRPS18C, BEND3, ASCC2, EYA4, KICS2, FOXN3-AS1, TRIM6, ENSG00000235369, CRMP1, TTC21B, SIMC1, CALM3, ESR2, AC010205.1, CCDC89, ZNHIT6, ENSG00000257327, ENSG00000249175, DAB2IP, GHITM, BAZ2A, ENSG00000226435,
GDPD3, CHGB, IL20RB, PPP1R12B, ZNF554, AL035696.1, ENSG00000277108, RAVER2, PEX39, ZNF366, ESCO2, JUN, LINC01549, CST7, POLL, CDC42EP3, MAGI2, RNVU1-4, ENSG00000265257, KRTAP19-1, MIR7154, AC090607.5, SNRPD3, HMGCS1P1, ENSG00000259348,
LINC02475, TREH, S100A1, CAMK2N2, AL596094.1, NEK11, ENSG00000235013, SSR4, DMTF1-AS1, TRIP13, KATNA1, SVOP, SAA2, MANF, CSRP2, VWA5B2, CBARP, FRMD6-AS1, ENSG00000279825, ENSG00000283064, PLRG1, SLC38A12, ENSG00000224187, ARMC12, USP16,
HNRNPA1, WDR45B, ENSG00000283485, STON2, PTOV1-AS1, XPO7, DDX46, MAMLD1, RPS3, ERP29, BRINP3-DT, NLRP12, ENSG00000260493, MTURN, PITPNB, AL022329.2, AC021491.1, LRBA, ENSG00000232789, ENSG00000259171, PAX6, ZNF354C, PSME1, SRPK1, LAD1,
ENSG00000229017, ENSG00000231113, RPSAP31, PARP12, RNU6-652P, SNTG2, APEX2, IL33, FAM219A, TMC1, IFI27L1, LOXL3, RAC1P9, IGLVV-66, ZNF668, SLC20A2, ENSG00000253819, TAB1, CPEB2, AC108449.2, SEMA6C, AC010997.5, AC073046.1, TRIM56, PHLDA2,
EVL, ZSWIM4, PSEN2, C1orf74, TUBA4B, NAA16, CACNA1I, AC013394.1, SPRYD3, NBPF25P, ALOX5, PTP4A2, UPP1, TMEM52, SAR1A, CRYZL2P-SEC16B, KIAA0586, SRRM2, CFAP70, LGI2, AL392046.1, BOLA1, DDX31, ENSG00000236617, ENSG00000214439,
THBS1, AC023509.3, MFAP4, C12orf43, LINC02175, LRRC58, AMPD3, DNAAF9, GCA, SMARCA1, ENSG00000226133, REM1, KDM8, ENSG00000272410, CTAGE1, HDAC1, TMEM260, RUMY1, PPP2R1A, TMPRSS15, MTAP, AHI1-DT, MRPL19, NBDY, RBM20,
CGN, MED24, OTULIN-DT, CGGBP1, LETM1, IFT81, CCNL1, AC093904.1, MCMBP, NDOR1, MIR3680-2, ZNF274, ARHGEF3, PRKCB, MYLIP, ENSG00000279119, AC073316.1, MMP24OS, CD33, THOC5, LHPP, MGAT3, PLXNB2, CERS5, CENPP,
TPRXL, TMEM126B, WDR25, ENSG00000234784, UBE2M, SAE1, FAM217A, PODNL1, PTMA, SYNE2, AL359317.1, GATA6-AS1, NEGR1, ENSG00000281039, TVP23C, DARS2, SMAD6, TMEM154, ENSG00000235926, KIAA2013, NKTR, LINC00237, ENSG00000258404, ARMH3, IL12A-AS1,
DUSP23, ENSG00000235549, RN7SL697P, PYCR1, H2BC21, RPS13, TPM1, ACSL4, AL137009.1, MRPL27, SUN3, AL356859.1, RNU6ATAC11P, CREB3L1, RASGEF1B, MRPL35, SEPHS1P6, MXRA8, ENSG00000258465, ENSG00000278513, SNORA71E, ENSG00000255050, NALF1, MAMDC4, ENSG00000279834,
TIRAP-AS1, MPV17L, RIMS2, TRIM7, TMCO1, PDXP-DT, ZNF334, ENSG00000232505, CCNO, DNAH7, MT-TN, TNNI2, B4GALT6, DPPA2, ENC1, ENSG00000254305, SDCBP2, DDX17, RFXAP, LMNB2, MIR616, ENSG00000249209, FBXO47, KMT5C, HOXA13,
ENSG00000279879, AC025262.1, BCAS3, AC005224.1, AGO1, ELOVL5, HYAL2, A1BG, CHST7, WDPCP, HDAC3, CYP4F11, NAF1, MIR5195, LOC101927702, TANGO2, AL157400.3, ZSCAN5A, RPL21P28, ENSG00000255517, AC242988.1, PRH1-PRR4, ENSG00000257114, GPRIN3, NOP10,
MT-ND4, ATP5F1A, HOXC5, ENSG00000255966, AC010761.5, AL021707.3, SPINT2, MGAT5, RHBDL3, UBALD1, PPA2, ST3GAL5, HSPB9, NLGN1, ART4, PTH1R, MAGOH-DT, KRTAP12-2, TWF2-DT, ZNF547, C5orf24, RPL36AL, ENSG00000254949, WBP2, HNF4A-AS1,
TTC6, CT70, ENSG00000272160, SLC6A8, ZNF585B, DUSP22, HCFC1, PPP1R16B, LRRC14B, ITGB1-DT, RNF13, GSS, LOC105374974, NDUFC2, CCDC3, HMGXB4, TOR1B, AC124312.2, PSD, KLHL24, AC243960.3, CFP, LIMCH1, LSM14A, AC015923.1,
SYVN1, ZFTA, AC009509.2, MIR3180-4, ENSG00000260219, DHCR7-DT, AUP1, LRRK2, RPS15AP11, ENSG00000224887, SUGT1P4-STRA6LP, TUT7, LINC01696, CAMSAP3, PIWIL4, LINC00869, ENSG00000283586, NECAB2, SLC3A2, ZNF490, AC018558.1, SLC6A17, TUBB4A, DDX11, TRAV41
